hemoglobin metabolic process
Homo sapiens, miEAA, miRPathDB GO Biological process mature

microRNAs (1):
hsa-miR-145-5p
